# primary enamel knot

Organism: Mus musculus
Source: Alliance of Genome Resources curated wild-type expression
Aspect: anatomical structure

Genes expressed here (49):
- Bmp2 (bone morphogenetic protein 2): (TS21, RNA in situ) PMID:8808404
- Edar (ectodysplasin-A receptor): (TS22, RNA in situ) PMID:22833125
- Atf6 (activating transcription factor 6): (TS22, RNA in situ) PMID:32758541
- Robo1 (roundabout guidance receptor 1): (TS21, RNA in situ) PMID:11520671
- Itm2a (integral membrane protein 2A): (TS23, RNA in situ) PMID:25079563
- Fgf3 (fibroblast growth factor 3): (TS22, RNA in situ) PMID:35114852
- Sema3a (sema domain, immunoglobulin domain (Ig), short basic domain, secreted, (semaphorin) 3A): (TS21, RNA in situ) PMID:11231073
- Becn1 (beclin 1, autophagy related): (TS22, immunohistochemistry) PMID:23793984
- Notum (notum palmitoleoyl-protein carboxylesterase): (TS22, RNA in situ) PMID:38871845
- Pgk1 (phosphoglycerate kinase 1): (TS23, RNA in situ) PMID:18228199
- Shh (sonic hedgehog signaling molecule): (TS22, RNA in situ) PMID:10642790; (TS22, RNA in situ) PMID:35114852; 2 more
- Hsp90aa1 (heat shock protein 90, alpha (cytosolic), class A member 1): (TS23, RNA in situ) PMID:12495215
- Slit1 (slit guidance ligand 1): (TS21, RNA in situ) PMID:11520671; (TS22, RNA in situ) PMID:11520671
- Tor1aip2 (torsin A interacting protein 2): (TS23, RNA in situ) PMID:20623326
- Fgf20 (fibroblast growth factor 20): (TS22, RNA in situ) PMID:22833125
- Hspa8 (heat shock protein family A (Hsp70) member 8): (TS23, RNA in situ) PMID:12495215
- Fgf4 (fibroblast growth factor 4): (TS22, RNA in situ) PMID:35114852; (TS22, RNA in situ) PMID:38871845; 1 more
- Yap1 (yes-associated protein 1): (TS22, immunohistochemistry) PMID:26318014
- Dact2 (dishevelled-binding antagonist of beta-catenin 2): (TS22, RNA in situ) PMID:20170752
- Bmpr1a (bone morphogenetic protein receptor, type 1A): (TS23, immunohistochemistry) PMID:16432712
- Lfng (LFNG O-fucosylpeptide 3-beta-N-acetylglucosaminyltransferase): (TS22, RNA in situ) PMID:10642790
- Map1lc3a (microtubule-associated protein 1 light chain 3 alpha): (TS22, immunohistochemistry) PMID:23793984; (TS22, immunohistochemistry) PMID:23052835
- Lin28a (lin-28 homolog A): (TS22, immunohistochemistry) PMID:28683410
- Xbp1 (X-box binding protein 1): (TS22, RNA in situ) PMID:32758541
- Ern1 (endoplasmic reticulum to nucleus signalling 1): (TS22, RNA in situ) PMID:32758541
- Casp3 (caspase 3): (TS22, immunohistochemistry) PMID:23793984
- Dnaja1 (DnaJ heat shock protein family (Hsp40) member A1): (TS23, RNA in situ) PMID:12495215
- Sox13 (SRY (sex determining region Y)-box 13): (TS22, RNA in situ) PMID:26864488
- Dpysl4 (dihydropyrimidinase-like 4): (TS22, RNA in situ) PMID:23630450
- mt-Atp6 (ATP synthase 6, mitochondrial): (TS22, RNA in situ) PMID:21213027; (TS23, RNA in situ) PMID:21213027
- Rpl21 (ribosomal protein L21): (TS23, RNA in situ) PMID:20043235
- Klf10 (Kruppel-like transcription factor 10): (TS22, immunohistochemistry) PMID:26310138; (TS23, immunohistochemistry) PMID:26310138
- Wnt10b (WNT family member 10B): (TS22, RNA in situ) PMID:22833125
- Frg1 (FSHD region gene 1): (TS23, immunohistochemistry) PMID:27234941; (TS23, RNA in situ) PMID:27234941
- Sema3c (sema domain, immunoglobulin domain (Ig), short basic domain, secreted, (semaphorin) 3C): (TS21, RNA in situ) PMID:11231073
- Bmpr2 (bone morphogenetic protein receptor type 2): (TS23, immunohistochemistry) PMID:16432712
- Wnt10a (WNT family member 10A): (TS22, RNA in situ) PMID:10642790
- Lin28b (lin-28 homolog B): (TS22, immunohistochemistry) PMID:28683410
- Cdkn1a (cyclin dependent kinase inhibitor 1A): (TS22, immunohistochemistry) PMID:30089653
- Nkx2-3 (NK2 homeobox 3): (TS22, immunohistochemistry) PMID:30089653
- Bmp4 (bone morphogenetic protein 4): (TS23, immunohistochemistry) PMID:14688221; (TS22, RNA in situ) PMID:10642790; 1 more
- Lef1 (lymphoid enhancer binding factor 1): (TS22, RNA in situ) PMID:38871845
- Tead1 (TEA domain family member 1): (TS22, immunohistochemistry) PMID:33984529
- Ccn2 (cellular communication network factor 2): (TS22, immunohistochemistry) PMID:28825193; (TS22, immunohistochemistry) PMID:33984529
- Tgfb1 (transforming growth factor, beta 1): (TS22, immunohistochemistry) PMID:28825193
- Eif2ak3 (eukaryotic translation initiation factor 2 alpha kinase 3): (TS22, RNA in situ) PMID:32758541
- Nrp2 (neuropilin 2): (TS21, RNA in situ) PMID:11231073
- Wif1 (Wnt inhibitory factor 1): (TS22, immunohistochemistry) PMID:25893927; (TS22, RNA in situ) PMID:25893927
- Bmpr1b (bone morphogenetic protein receptor, type 1B): (TS22, immunohistochemistry) PMID:16432712

Identifier: EMAPA:38092
Parent terms: is a enamel knot
